Disease: hyperopia
Species: Rattus norvegicus
Database: Rat Genome Database disease ontology annotations
Description: A refractive error that is characterized by rays of light entering the eye parallel to the optic axis are brought to a focus behind the retina, as a result of the eyeball being too short from front to back.
Identifier: DOID:9834
Synonyms: far-sightedness; farsightedness; hypermetropia
Parent terms: is a refractive error
Child terms with annotated genes: tarsal-carpal coalition syndrome (1); strabismus (386); High Hyperopia (6); Nanophthalmos 4 (2)
Evidence codes: ISO sequence orthology

Genes annotated directly (247):
- mt-Co1 (cytochrome c oxidase I, mitochondrial): ISO from ClinVar PMID:15647368
- mt-Nd1: ISO from ClinVar PMID:25741868
- Aldh18a1: ISO from ClinVar PMID:28492532
- Hnrnpu: ISO from ClinVar PMID:25741868
- Pole: ISO from ClinVar PMID:24033266
- Chek2: ISO from ClinVar PMID:10617473
- Ptpn11: ISO from ClinVar PMID:11992261
- Zbtb20: ISO from ClinVar PMID:25741868
- Cacna1h: ISO from ClinVar PMID:25741868
- Epb41: ISO from ClinVar PMID:28492532
- Ddx3x: ISO from ClinVar PMID:25741868
- Hsd17b4: ISO from ClinVar PMID:24033266
- Actn2: ISO from ClinVar PMID:24033266
- Gfer: ISO from ClinVar PMID:25741868
- Stxbp1: ISO from ClinVar PMID:25741868
- Mre11 (MRE11 double strand break repair nuclease): ISO from ClinVar PMID:23080121
- Gjb2: ISO from ClinVar PMID:10204859
- Nefh: ISO from ClinVar PMID:17576681
- Ndufa10: ISO from ClinVar PMID:25741868
- Camsap1: ISO from ClinVar PMID:25741868
- Palb2: ISO from ClinVar PMID:21409391
- Ankle2 (ankyrin repeat and LEM domain containing 2): ISO from ClinVar PMID:25259927
- Sox11: ISO from ClinVar PMID:25741868
- Tgfbr2: ISO from ClinVar PMID:25741868
- Notch1: ISO from ClinVar PMID:15472075
- Ugp2: ISO from ClinVar PMID:25741868
- Scn10a (sodium voltage-gated channel alpha subunit 10): ISO from ClinVar PMID:28492532
- Dsp: ISO from ClinVar PMID:25741868
- Yars2: ISO from ClinVar PMID:25741868
- Atp2a1: ISO from ClinVar PMID:28492532
- Ebf3: ISO from ClinVar PMID:25741868
- Dock8: ISO from ClinVar PMID:28492532
- Mrpl3: ISO from ClinVar PMID:28492532
- Nog: ISO PMID:16151340
- Map2k2: ISO from ClinVar PMID:22753777
- Opa3: ISO from ClinVar PMID:25741868
- Gatad2b: ISO from ClinVar PMID:25741868
- Abl1: ISO from ClinVar PMID:20841568
- Cul3: ISO from ClinVar PMID:25741868
- St3gal5: ISO from ClinVar PMID:28492532
- Myh11: ISO from ClinVar PMID:25741868
- Cradd: ISO from ClinVar PMID:25741868
- Lyn: ISO from ClinVar PMID:28492532
- Pla2g6: ISO from ClinVar PMID:18414213
- Tmem208 (transmembrane protein 208): ISO from ClinVar PMID:25741868
- Itpr1: ISO from ClinVar PMID:10664581
- Pitrm1 (pitrilysin metallopeptidase 1): ISO from ClinVar PMID:25741868
- Tmem127: ISO from ClinVar PMID:20154675
- Adamts2: ISO from ClinVar PMID:28492532
- Ndufaf7: ISO from ClinVar PMID:25741868
- Polg: ISO from ClinVar PMID:15477547
- Prkg1 (protein kinase cGMP-dependent 1): ISO from ClinVar PMID:28492532
- Champ1: ISO from ClinVar PMID:25741868
- Chrnb2: ISO from ClinVar PMID:26467025
- Tubb4b: ISO from ClinVar PMID:25741868
- Orc1: ISO from ClinVar PMID:25741868
- Zfp469: ISO from ClinVar PMID:28492532
- Col17a1: ISO from ClinVar PMID:16199547
- Ctnnb1: ISO from ClinVar PMID:23033978
- Actl6a: ISO from ClinVar PMID:25741868
- Smarce1: ISO from ClinVar PMID:28492532
- Dysf: ISO from ClinVar PMID:17698709
- Ehmt1: ISO from ClinVar PMID:25741868
- Rfx7: ISO from ClinVar PMID:25741868
- Smad3: ISO from ClinVar PMID:25741868
- Prph2: ISO from ClinVar PMID:16916875
- Nr2f1: ISO from ClinVar PMID:28492532
- Ankrd26 (ankyrin repeat domain 26): ISO from ClinVar PMID:28492532
- Col1a2: ISO from ClinVar PMID:12362985
- Pmm2: ISO from ClinVar PMID:10386614
- Dync1h1: ISO from ClinVar PMID:23603762
- Crebbp: ISO from ClinVar PMID:18414213
- Mars1 (methionyl-tRNA synthetase 1): ISO from ClinVar PMID:25741868
- Alk: ISO from ClinVar PMID:25741868
- Runx1: ISO from ClinVar PMID:23753029
- Atm: ISO from ClinVar PMID:17344846
- Stk11: ISO from ClinVar PMID:25741868
- Col12a1: ISO from ClinVar PMID:25741868
- Pycr1: ISO from ClinVar PMID:25741868
- Abca4: ISO from ClinVar PMID:22661472
- Lama4: ISO from ClinVar PMID:17576681
- Rmnd1: ISO from ClinVar PMID:25741868
- Adar: ISO from ClinVar PMID:25741868
- Col1a1: ISO from ClinVar PMID:16786509
- Fbn2: ISO from ClinVar PMID:24033266
- Pold1: ISO from ClinVar PMID:28492532
- Ryr2: ISO from ClinVar PMID:12459180
- Cps1: ISO from ClinVar PMID:21120950
- Faslg: ISO from ClinVar PMID:28492532
- Ndufs4: ISO from ClinVar PMID:28492532
- Acd: ISO from ClinVar PMID:28492532
- Hadhb: ISO from ClinVar PMID:25741868
- Ryr1: ISO from ClinVar PMID:11873057
- Ggcx: ISO from ClinVar PMID:18800149
- Trps1: ISO from ClinVar PMID:11112658
- Apc: ISO from ClinVar PMID:10713886
- Atl1: ISO from ClinVar PMID:21336785
- Tmprss3: ISO from ClinVar PMID:17551081
- Best1: ISO from ClinVar PMID:10737974
- Kidins220 (kinase D-interacting substrate 220): ISO from ClinVar PMID:28492532
- Scn4a: ISO from ClinVar PMID:1310898
- Itgb2: ISO from ClinVar PMID:28492532
- Slc6a1 (solute carrier family 6 member 1): ISO from ClinVar PMID:25865495
- Tyr: ISO from ClinVar PMID:13680365
- Dlg4: ISO from ClinVar PMID:25741868
- Scn9a (sodium voltage-gated channel alpha subunit 9): ISO from ClinVar PMID:28492532
- Crat: ISO from ClinVar PMID:28492532
- Dctn1 (dynactin subunit 1): ISO from ClinVar PMID:28492532
- Prdm16: ISO from ClinVar PMID:24033266
- Sptan1: ISO from ClinVar PMID:25741868
- Slc12a6: ISO from ClinVar PMID:28492532
- Diaph1: ISO from ClinVar PMID:28492532
- Pogz: ISO from ClinVar PMID:25741868
- Dmd: ISO from ClinVar PMID:28492532
- Grin2b: ISO from ClinVar PMID:25741868
- Spast: ISO from ClinVar PMID:20932283
- Kcnv2: ISO from ClinVar PMID:17896311
- Rps20: ISO from ClinVar PMID:17576681
- Dscaml1: ISO from ClinVar PMID:28492532
- Kmt2a: ISO from ClinVar PMID:25741868
- mt-Atp6 (ATP synthase 6, mitochondrial): ISO from ClinVar PMID:27450679
- Ctcf: ISO from ClinVar PMID:25741868
- Wwox: ISO from ClinVar PMID:28492532
- Topors: ISO from ClinVar PMID:25741868
- Dpagt1: ISO from ClinVar PMID:22742743
- Syt1: ISO from ClinVar PMID:25741868
- Mtfmt: ISO from ClinVar PMID:21907147
- Scn11a: ISO from ClinVar PMID:28492532
- Ifih1: ISO from ClinVar PMID:25741868
- Pkhd1: ISO from ClinVar PMID:15108277
- Met: ISO from ClinVar PMID:24728327
- Cul4b: ISO from ClinVar PMID:10978355
- Ppp2r1a: ISO from ClinVar PMID:25741868
- Tfap2a: ISO from ClinVar PMID:21204207
- Hecw2: ISO from ClinVar PMID:23545411
- Gabrb3 (gamma-aminobutyric acid type A receptor subunit beta 3): ISO from ClinVar PMID:23934111
- Dnajb6: ISO from ClinVar PMID:28492532
- Med12: ISO from ClinVar PMID:28492532
- Aip: ISO from ClinVar PMID:28492532
- Hexa: ISO from ClinVar PMID:12108829
- Braf: ISO from ClinVar PMID:16474404
- Spg11: ISO from ClinVar PMID:26467025
- Asxl3: ISO from ClinVar PMID:25741868
- Ntrk1: ISO from ClinVar PMID:25741868
- Nfix: ISO from ClinVar PMID:29897170
- Ppm1d: ISO from ClinVar PMID:25741868
- Wrn: ISO from ClinVar PMID:25741868
- Cyp1b1: ISO from ClinVar PMID:10655546
- Ankrd11 (ankyrin repeat domain 11): ISO from ClinVar PMID:25741868
- Nus1: ISO from ClinVar PMID:25741868
- H1f4: ISO from ClinVar PMID:23945933
- Suclg2: ISO from ClinVar PMID:28492532
- Tnfrsf13b: ISO from ClinVar PMID:16007086
- Pdgfra: ISO from ClinVar PMID:25741868
- Gars1: ISO from ClinVar PMID:28492532
- Setd5: ISO from ClinVar PMID:25741868
- Msh6: ISO from ClinVar PMID:17531815
- Btd: ISO from ClinVar PMID:10206677
- Gck: ISO from ClinVar PMID:27269892
- Gaa: ISO from ClinVar PMID:11071489
- Pex7 (peroxisomal biogenesis factor 7): ISO from ClinVar PMID:17576681
- Cdh1: ISO from ClinVar PMID:25741868
- Acadvl: ISO from ClinVar PMID:14517516
- Pnpt1: ISO from ClinVar PMID:24088041
- Myrf: ISO PMID:36129575
- Ogt: ISO from ClinVar PMID:12724313
- Mitf: ISO from ClinVar PMID:10578055
- Cacna1a: ISO from ClinVar PMID:10371528
- Mrtfa: ISO from ClinVar PMID:28492532
- Ccdc88a: ISO from ClinVar PMID:28492532
- Fanca: ISO from ClinVar PMID:25741868
- Tubb3: ISO from ClinVar PMID:25741868
- Triobp: ISO from ClinVar PMID:24033266
- Slc35a2: ISO from ClinVar PMID:25741868
- Brca2 (BRCA2, DNA repair associated): ISO from ClinVar PMID:25741868
- Sdha: ISO from ClinVar PMID:28492532
- Slc27a4: ISO from ClinVar PMID:25741868
- Mpz: ISO from ClinVar PMID:12805115
- Nf1 (neurofibromin 1): ISO from ClinVar PMID:25741868
- Atrx (ATRX, chromatin remodeler): ISO from ClinVar PMID:25741868
- Trappc9: ISO from ClinVar PMID:25741868
- Nlrp3: ISO from ClinVar PMID:11687797
- Cdh23: ISO from ClinVar PMID:28492532
- Hbb-b1: ISO from ClinVar PMID:1353069
- Col4a1: ISO from ClinVar PMID:17078022
- Ttc21b: ISO from ClinVar PMID:21258341
- Mfn2: ISO from ClinVar PMID:28492532
- Fpr1: ISO from ClinVar PMID:28492532
- Sart3 (spliceosome associated factor 3, U4/U6 recycling protein): ISO from ClinVar PMID:37296101
- Mpo: ISO from ClinVar PMID:15108282
- Sos1: ISO from ClinVar PMID:25741868
- Arfgef1: ISO from ClinVar PMID:25741868
- Fbn1: ISO from ClinVar PMID:28492532
- Eed: ISO from ClinVar PMID:25741868
- Col5a1: ISO from ClinVar PMID:28492532
- Elp2: ISO from ClinVar PMID:25847581
- Ltbp2: ISO from ClinVar PMID:28492532
- Coasy: ISO from ClinVar PMID:25741868
- Kdm5c (lysine demethylase 5C): ISO from ClinVar PMID:25741868
- Kcnh2: ISO from ClinVar PMID:10973849
- Ube2a: ISO from ClinVar PMID:25741868
- Kif1a: ISO from ClinVar PMID:25265257
- Foxp1 (forkhead box P1): ISO from ClinVar PMID:25741868
- Alms1: ISO from ClinVar PMID:17594715
- Cacna1e (calcium voltage-gated channel subunit alpha1 E): ISO from ClinVar PMID:30343943
- Dhx30: ISO from ClinVar PMID:25741868
- Bmpr1b: ISO from ClinVar PMID:28492532
- Dnmt1: ISO from ClinVar PMID:28492532
- Slc19a2: ISO from ClinVar PMID:25741868
- Scn2a: ISO from ClinVar PMID:12620097
- Prx: ISO from ClinVar PMID:28492532
- Scn8a: ISO from ClinVar PMID:25741868
- Vwf: ISO from ClinVar PMID:16985174
- Zmynd11: ISO from ClinVar PMID:25741868
- Sox5: ISO from ClinVar PMID:25741868
- Col9a1 (collagen type IX alpha 1 chain): ISO from ClinVar PMID:25741868
- Prss56: ISO from ClinVar PMID:25741868
- Kit: ISO from ClinVar PMID:25741868
- Camk2d: ISO from ClinVar PMID:25741868
- Satb2: ISO from ClinVar PMID:25741868
- Il23r: ISO from ClinVar PMID:28492532
- Cubn: ISO from ClinVar PMID:25741868
- Dock7 (dedicator of cytokinesis 7): ISO from ClinVar PMID:17576681
- Notch3: ISO from ClinVar PMID:11102981
- Map2k1: ISO from ClinVar PMID:12370306
- Tnxb: ISO from ClinVar PMID:25741868
- Prkar1a: ISO from ClinVar PMID:25741868
- Col2a1: ISO from ClinVar PMID:28492532
- Alx4: ISO from ClinVar PMID:19692347
- Neb: ISO from ClinVar PMID:25205138
- Ass1: ISO from ClinVar PMID:11941481
- Kbtbd13: ISO from ClinVar PMID:28492532
- Huwe1: ISO from ClinVar PMID:25741868
- Chit1: ISO from ClinVar PMID:25741868
- Smpd4: ISO from ClinVar PMID:25741868
- C1h19orf12: ISO from ClinVar PMID:25741868
- Flna: ISO from ClinVar PMID:25741868
- Mylk: ISO from ClinVar PMID:25741868
- Megf10: ISO from ClinVar PMID:25741868
- Slc39a13: ISO from ClinVar PMID:28492532
- Zeb2: ISO from ClinVar PMID:15121779
- Slc2a10: ISO from ClinVar PMID:17935213
- Nsd1: ISO from ClinVar PMID:15942875
- Kansl1: ISO from ClinVar PMID:22544363
- Lig4: ISO from ClinVar PMID:28492532
- Gba1: ISO from ClinVar PMID:10079102
- Magel2: ISO from ClinVar PMID:27195816

Genes annotated directly: ISO from ClinVar (39):
Ltbp4, Lrp5, Traf7, Hivep2, Brca1, Ash1l, Ep300, Frmpd4, Son, Sin3a, F9, Adnp, Igf1r, Sirt5, Tcf4, Slc6a2, Npr2, Cnot1, Mfn1, Slc6a8, Hspb1, Eef1a2, Puf60, Zic1, Capn3,
Mboat7, Lrpprc, Kat6a, Csnk2b, Phf8, Eif5a, Hspb8, Ahdc1, Lama1, Iqsec2, Syt12, Efcab5, Pten, Eef2

Further genes annotated to more specific terms (286):
Colec11, Porcn, Actb, Chd8, Actr1b, Ap4s1, Nrp2, Tpm2, Polr3a, Chd7, Trpm3, Nipbl, Unc13a, Trrap, Gnas, Cc2d1a, Kif5c, Aff2, Ago1, Kmt2e, Cln8, Crybb2, Wwc3, Mecp2, Kif11,
Pomt1, Cltc, Gabrg2, Smc3, Bfsp2, Mvk, Wac, Sgsh, Tubb5, Nudt2, Kmt2d, Deaf1, Naa15, Naxd, Tfe3, Rnu6atac, Mapk8ip3, Mycbp2, Cntnap2, Cit, Pura, Grm1, Srebf2, Smarca4, Basp1,
Bbs1, Nfasc, Sdhb, Csnk2a1, Alg3, Nalcn, Sacs, Idua, Tbl1xr1, Epg5, Naa10, Tgfb3, Shank3, Tmco1, Foxl2, Cic, Srrt, Hibch, Mipep, Ift57, Kcnq2, Otx2, Twnk, Camk2a, Fer,
Dlat, Tti2, Qars1, Tusc3, Bmp4, Espn, Tmem67, Ophn1, Odad3, Slc30a9, Cacna1c, Mycn, Wdr72, Kif7, Chmp1a, Gmppb, Npc1, Cux1, Sh2b1, Atp2b2, Smchd1, Spart, Tab2, Kat6b, Chd3,
Snapc4, Dgke, Fmo3, Tbck, Pdha1, Slc9a6, Ankrd17, Bicd2, Prmt7, Pafah1b1, Dot1l, Sh3tc2, Exosc9, Tspear, Nf2, Eif2s3, Samd9l, Msl3, Uba2, Tnrc6b, Armc9, Tmem98, Ezh2, Cftr, Fgfr2,
Cdh3, Afg2a, Gldc, Rnu4-2, Trmt1, Ap4m1, Erf, Kdm6a, Pik3ca, Surf1, Krt9, Pak3, Actg1, Ppfia3, Creld1, Sars2, Tcf20, Sobp, Ngly1, Calm1, Pitx2, Rlim, Rtn2, Pigq, Notch2,
Hcfc1, Mef2c, Mast1, Med13l, Slc25a46, Fdxr, Syn1, Cdk13, Hnrnpk, Kdm5b, Rab11a, Dhx9, Mafb, Pygm, Kmt5b, Col4a2, Foxg1, Slc2a1, Chn1, Naglu, Aldh7a1, Rhoa, Cbl, Zbtb10, Kcnq3,
Kiaa0586, Slc26a2, Chd4, Auts2, Med13, Mks1, Wdr45, Cav1, Ppp2r5d, Lins1, Zbtb18, Col7a1, Shank2, Gpd1, Polr3b, Ccdc88c, Kif16b, Herc1, Hpdl, Cdkl5, Hnf4a, Echs1, Cacna1b, Fra10ac1, Morc2,
Ezh1, Ambn, Vldlr, Gpr179, Zc4h2, Taf6, Togaram1, Tra2b, Bptf, Tuba8, Myo7a, Usp9x, Smc1a, Atp1a3, Upf1, Aars1, Cacna2d1, Trmu, Ubr5, Set, Fus, Kdm3b, Tuba1a, Zdhhc9, Ndufaf8,
Rnaseh2a, Papss1, Rab5b, Shox1, Bckdk, Arid1b, Dpp6, Atp7a, Aspm, Mrtfb, Hars1, Arvcf, Rit1, Cacna1g, Actl6b, Arid2, Olfm3, Gab1, Clcn4, Arid1a, Ahctf1, Clcn6, Grcc10, Otogl, Ptchd1,
Snx14, Ube2i, Herc2, Sms, Masp1, Gabrb2, Csf1r, Gnb1, Myt1l, Efl1, Tango2, Trio, Baz2b, Dmbx1, Slc17a5, Unc80, Mtor, Robo3, Zfp532, Mfrp, Tubb2a, Phip, Znf865, Scn3a, Tbcd,
Atp1a2, Gnl2, Stt3a, Pigo, Il1rapl1, Cacna1d, Dyrk1a, Tubb4a, Sall4, Kmt2c, Taf1
